Therapeutic Target Database, literature-reported target

Drugs by highest clinical status
Investigative: NSC-119911 (inhibitor); NSC-119913 (inhibitor)

Function: Plays a pivotal role in the protein quality control system, ensuring the correct folding of proteins, the re-folding of misfolded proteins and controlling the targeting of proteins for subsequent degradation. This is achieved through cycles of ATP binding, ATP hydrolysis and ADP release, mediated by co-chaperones. The co-chaperones have been shown to not only regulate different steps of the ATPase cycle of HSP70, but they also have an individual specificity such that one co-chaperone may promote folding of a substrate while another may promote degradation. The affinity of HSP70 for polypeptides is regulated by its nucleotide bound state. In the ATP-bound form, it has a low affinity for substrate proteins. However, upon hydrolysis of the ATP to ADP, it undergoes a conformational change that increases its affinity for substrate proteins. HSP70 goes through repeated cycles of ATP hydrolysis and nucleotide exchange, which permits cycles of substrate binding and release. The HSP70-associated co-chaperones are of three types: J-domain co-chaperones HSP40s (stimulate ATPase hydrolysis by HSP70), the nucleotide exchange factors (NEF) such as BAG1/2/3 (facilitate conversion of HSP70 from the ADP-bound to the ATP-bound state thereby promoting substrate release), and the TPR domain chaperones such as HOPX and STUB1. Acts as a repressor of transcriptional activation. Inhibits the transcriptional coactivator activity of CITED1 on Smad-mediated transcription. Component of the PRP19-CDC5L complex that forms an integral part of the spliceosome and is required for activating pre-mRNA splicing. May have a scaffolding role in the spliceosome assembly as it contacts all other components of the core complex. Binds bacterial lipopolysaccharide (LPS) and mediates LPS-induced inflammatory response, including TNF secretion by monocytes. Participates in the ER-associated degradation (ERAD) quality control pathway in conjunction with J domain-containing co-chaperones and the E3 ligase STUB1. Interacts with VGF-derived peptide TLQP-21. Molecular chaperone implicated in a wide variety of cellular processes, including protection of the proteome from stress, folding and transport of newly synthesized polypeptides, activation of proteolysis of misfolded proteins and the formation and dissociation of protein complexes.
Class: Heat shock protein
Synonyms: LPS-associated protein 1; LAP-1; Heat shock protein 73; Heat shock cognate 71 kDa protein; Heat shock 70 kDa protein 8; HSPA10; HSP73; HSC70
Gene: HSPA8
Target: Lipopolysaccharide-associated protein 1 (HSPA8)
